# amyotrophic lateral sclerosis type 19

Organism: Caenorhabditis elegans
Source: Alliance of Genome Resources disease annotations
Evidence codes: IEA electronic annotation

An amyotrophic lateral sclerosis that has material basis in mutation in the ERBB4 gene on chromosome 2.

Associated genes (1):
- let-23 (Receptor tyrosine-protein kinase let-23;receptor protein-tyrosine kinase): implicated via orthology, IEA based on ERBB4 (Hsa)

Identifier: DOID:0060210
Synonyms: ALS19; amyotrophic lateral sclerosis 19
Parent terms: is a amyotrophic lateral sclerosis
